# cell differentiation in hindbrain

Organism: Homo sapiens
Source: Gene Ontology annotations
Aspect: biological process
Evidence codes: IMP mutant phenotype; ISS sequence or structural similarity

The process in which relatively unspecialized cells acquire specialized structural and/or functional features that characterize the mature cells of the hindbrain. Differentiation includes the processes involved in commitment of a cell to a specific fate.

Genes annotated directly (2):
- NOG (noggin): involved in, IMP PMID:8582276
- PHOX2B (paired like homeobox 2B): involved in, ISS

Further genes annotated to more specific terms (12):
AGTPBP1, ATP7A, CBLN1, CEND1, FAIM2, FOXP2, GRID2, KNDC1, LHX1, NRXN1, OPHN1, PROX1

Identifier: GO:0021533
Parent terms: is a cell differentiation; part of hindbrain development
Child terms with annotated genes: cerebellar Purkinje cell differentiation (6); cerebellar granule cell differentiation (6)
